mitochondrial transcription
Saccharomyces cerevisiae S288C, Gene Ontology annotations

The synthesis of RNA from a mitochondrial DNA template, usually by a specific mitochondrial RNA polymerase.

Identifier: GO:0006390
Synonyms: transcription from mitochondrial promoter
Parent terms: is a mitochondrial RNA metabolic process; is a DNA-templated transcription; part of mitochondrial gene expression
Child terms with annotated genes: transcription initiation at mitochondrial promoter (1); transcription elongation by mitochondrial RNA polymerase (1)
Aspect: biological process
Evidence codes: IBA biological aspect of ancestor; IDA direct assay; IEA electronic annotation; IMP mutant phenotype

Genes annotated directly (4):
- RSF1 (Rsf1p): involved in, IMP PMID:12734673
- MTF1 (RNA polymerase specificity factor): involved in, IDA PMID:21911502
- RPO41 (DNA-directed RNA polymerase): involved in, IDA PMID:21911502; IMP PMID:3517858; IBA; IEA
- HCM1 (Hcm1p): involved in, IEA

Complexes and other annotated entities (1):
- Mitochondrial DNA-directed RNA polymerase complex: involved in, IDA PMID:21911502

Further genes annotated to more specific terms (1):
MSS116
